microRNA set: GCAGAAG
Species: Homo sapiens
Database: miEAA, miRBase Seed family mature

microRNAs (1):
- hsa-miR-298
